Organism: Macaca mulatta
Source: Gene Ontology annotations
Aspect: biological process
Evidence codes: IEA electronic annotation

Genes annotated directly (3):
- ZNF346 (zinc finger protein 346): involved in, IEA
- DDR1 (discoidin domain receptor tyrosine kinase 1): involved in, IEA
- DDR2 (discoidin domain receptor tyrosine kinase 2): involved in, IEA

Further genes annotated to more specific terms (16):
- CARMIL2 (capping protein regulator and myosin 1 linker 2)
- CLASP1 (cytoplasmic linker associated protein 1)
- CLASP2 (cytoplasmic linker associated protein 2)
- CST3 (cystatin C)
- DPP4 (dipeptidyl peptidase 4)
- FAP (fibroblast activation protein alpha)
- FSCN1 (fascin actin-bundling protein 1)
- GDPD2 (glycerophosphodiester phosphodiesterase domain containing 2)
- IL6 (interleukin 6)
- MELTF (melanotransferrin)
- PDPN (podoplanin)
- PLAU (plasminogen activator, urokinase)
- PLAUR (plasminogen activator, urokinase receptor)
- RECK (reversion inducing cysteine rich protein with kazal motifs)
- TGFB2 (transforming growth factor beta 2)
- TIMP3 (TIMP metallopeptidase inhibitor 3)

GO term: regulation of extracellular matrix disassembly
Any process that modulates the rate, frequency or extent of extracellular matrix disassembly. Extracellular matrix disassembly is a process that results in the breakdown of the extracellular matrix.
Identifier: GO:0010715
Synonyms: regulation of extracellular matrix breakdown; regulation of extracellular matrix degradation
Parent terms: is a regulation of extracellular matrix organization
Regulates: regulates extracellular matrix disassembly
Child terms with annotated genes: negative regulation of extracellular matrix disassembly (6); positive regulation of extracellular matrix disassembly (10)
